# PMC7057932 F2

Organism: Homo sapiens
Source: Enrichr library PFOCR Pathways 2023
Set type: genes read from a pathway figure of a published paper
Resource: https://pfocr.wikipathways.org/

Genes (29):
- ARAF (A-Raf proto-oncogene, serine/threonine kinase)
- ATM (ATM serine/threonine kinase)
- ATR (ATR checkpoint kinase)
- BRAF (B-Raf proto-oncogene, serine/threonine kinase)
- CCND1 (cyclin D1)
- CDC25A (cell division cycle 25A)
- CDK4 (cyclin dependent kinase 4)
- CDK6 (cyclin dependent kinase 6)
- CDKN2A (cyclin dependent kinase inhibitor 2A)
- CDKN2B (cyclin dependent kinase inhibitor 2B)
- CHEK1 (checkpoint kinase 1)
- CHEK2 (checkpoint kinase 2)
- E2F1 (E2F transcription factor 1)
- EGFR (epidermal growth factor receptor)
- ERBB2 (erb-b2 receptor tyrosine kinase 2)
- ERBB3 (erb-b2 receptor tyrosine kinase 3)
- ERBB4 (erb-b2 receptor tyrosine kinase 4)
- HRAS (HRas proto-oncogene, GTPase)
- KRAS (KRas proto-oncogene, GTPase)
- MDM2 (MDM2 proto-oncogene)
- MET (MET proto-oncogene, receptor tyrosine kinase)
- MTOR (mechanistic target of rapamycin kinase)
- MYC (MYC proto-oncogene, bHLH transcription factor)
- NF1 (neurofibromin 1)
- PIK3CA (phosphatidylinositol-4,5-bisphosphate 3-kinase catalytic subunit alpha)
- PIK3R2 (phosphoinositide-3-kinase regulatory subunit 2)
- PTEN (phosphatase and tensin homolog)
- RB1 (RB transcriptional corepressor 1)
- TP53 (tumor protein p53)

Study: PMC7057932
